# GW809893X

Organism: Homo sapiens
Source: Probes & Drugs

Targets (13):
- MAPK14 (mitogen-activated protein kinase 14): inhibitor; biochemical pActivity 6.01
- FLT3 (fms related receptor tyrosine kinase 3): inhibitor; biochemical pActivity 7.44
- RET (ret proto-oncogene): inhibitor; biochemical pActivity 6.03
- KDR (kinase insert domain receptor): biochemical pActivity 9.0
- LYN (LYN proto-oncogene, Src family tyrosine kinase): inhibitor; biochemical pActivity 5.92
- ADCK1 (aarF domain containing kinase 1): inhibitor; biochemical pActivity 5.86
- MTOR (mechanistic target of rapamycin kinase): inhibitor; biochemical pActivity 6.22
- PRKACG (protein kinase cAMP-activated catalytic subunit gamma): inhibitor; biochemical pActivity 6.14
- LIMK1 (LIM domain kinase 1): inhibitor; biochemical pActivity 5.79
- PRKDC (protein kinase, DNA-activated, catalytic subunit): inhibitor; biochemical pActivity 5.99
- JAK2 (Janus kinase 2): inhibitor; biochemical pActivity 7.19
- SLC2A10 (solute carrier family 2 member 10): inhibitor; biochemical pActivity 5.72
- PIK3CD (phosphatidylinositol-4,5-bisphosphate 3-kinase catalytic subunit delta): inhibitor; biochemical pActivity 6.97
